# Breast_Nam08_7genes_DownregulatedGeneList

Organism: Homo sapiens
Source: GeneSigDB
Tissue: Breast
Study organism: Human
Platform: affy_U133Plus2
Source paper: PMID 18593982, DownregulatedGeneList1

Table 1. Selected list of differentially expressed genes in Br4 cells (Down-regulated) Down-Regulated Genes

Genes (7):
- CASP4 (caspase 4)
- CASP8 (caspase 8)
- CDKN2A (cyclin dependent kinase inhibitor 2A)
- DNER (delta/notch like EGF repeat containing)
- DTX3L (deltex E3 ubiquitin ligase 3L)
- THBS1 (thrombospondin 1)
- THBS2 (thrombospondin 2)
